Set: LINC01705
Species: Homo sapiens
Database: Enrichr library lncHUB lncRNA Co-Expression
Set type: genes whose expression correlates most with the named gene across public RNA-seq samples
Resource: https://amp.pharm.mssm.edu/lnchub/

Genes (100):
- GPR143 (G protein-coupled receptor 143)
- H2AZ1 (H2A.Z variant histone 1)
- ABL2 (ABL proto-oncogene 2, non-receptor tyrosine kinase)
- TYR (tyrosinase)
- BIRC7 (baculoviral IAP repeat containing 7)
- CAPG (capping actin protein, gelsolin like)
- PLEKHO2 (pleckstrin homology domain containing O2)
- PRKD3 (protein kinase D3)
- TP53TG3 (TP53 target 3)
- CHCHD6 (coiled-coil-helix-coiled-coil-helix domain containing 6)
- TIMP2 (TIMP metallopeptidase inhibitor 2)
- FCRLA (Fc receptor like A)
- WIPI1 (WD repeat domain, phosphoinositide interacting 1)
- ATP10A (ATPase phospholipid transporting 10A (putative))
- MAD2L1BP (MAD2L1 binding protein)
- COPS8 (COP9 signalosome subunit 8)
- KCNAB2 (potassium voltage-gated channel subfamily A regulatory beta subunit 2)
- MELTF (melanotransferrin)
- C11orf91 (chromosome 11 open reading frame 91)
- MAGEC2 (MAGE family member C2)
- LGALS1 (galectin 1)
- CIRSR (corepressor of RBPJ and splicing regulator)
- LZTS1 (leucine zipper tumor suppressor 1)
- BIN3 (bridging integrator 3)
- PIGF (phosphatidylinositol glycan anchor biosynthesis class F)
- GYPC (glycophorin C (Gerbich blood group))
- TP53TG3D (TP53 target 3D)
- SLC16A6 (solute carrier family 16 member 6)
- SPACA3 (sperm acrosome associated 3)
- SLC27A3 (solute carrier family 27 member 3)
- ABCD1 (ATP binding cassette subfamily D member 1)
- ACOT7 (acyl-CoA thioesterase 7)
- EMP3 (epithelial membrane protein 3 (MAM blood group))
- PAEP (progestagen associated endometrial protein)
- OPN1SW (opsin 1, short wave sensitive)
- SLC5A4 (solute carrier family 5 member 4)
- SLC45A2 (solute carrier family 45 member 2)
- CAPN3 (calpain 3)
- CTSZ (cathepsin Z)
- CDK2 (cyclin dependent kinase 2)
- GSTO1 (glutathione S-transferase omega 1)
- OSTM1 (osteoclastogenesis associated transmembrane protein 1)
- CYTH3 (cytohesin 3)
- C10orf90 (chromosome 10 open reading frame 90)
- PLOD3 (procollagen-lysine,2-oxoglutarate 5-dioxygenase 3)
- PRDM7 (PR/SET domain 7)
- IGSF3 (immunoglobulin superfamily member 3)
- TP53TG3C (TP53 target 3C)
- BCL2A1 (BCL2 related protein A1)
- CNIH3 (cornichon family AMPA receptor auxiliary protein 3)
- UCN2 (urocortin 2)
- GPR137B (G protein-coupled receptor 137B)
- MITF (melanocyte inducing transcription factor)
- TRPV2 (transient receptor potential cation channel subfamily V member 2)
- ENTHD1 (ENTH domain containing 1)
- PSEN2 (presenilin 2)
- PMEL (premelanosome protein)
- TSPAN10 (tetraspanin 10)
- MFSD12 (major facilitator superfamily domain containing 12)
- TDRD3 (tudor domain containing 3)
- ST3GAL6 (ST3 beta-galactoside alpha-2,3-sialyltransferase 6)
- TP53TG3E (TP53 target 3 family member E)
- NPC1 (NPC intracellular cholesterol transporter 1)
- STX7 (syntaxin 7)
- PARVB (parvin beta)
- MMP14 (matrix metallopeptidase 14)
- TP53TG3F (TP53 target 3 family member F)
- MLANA (melan-A)
- VAT1 (vesicle amine transport 1)
- LYSET (lysosomal enzyme trafficking factor)
- QPCT (glutaminyl-peptide cyclotransferase)
- PLXNC1 (plexin C1)
- NUP93 (nucleoporin 93)
- ANXA5 (annexin A5)
- TRIM63 (tripartite motif containing 63)
- FMN1 (formin 1)
- SLC24A5 (solute carrier family 24 member 5)
- TRPM1 (transient receptor potential cation channel subfamily M member 1)
- OR2C3 (olfactory receptor family 2 subfamily C member 3)
- NKX2-6 (NK2 homeobox 6)
- MC1R (melanocortin 1 receptor)
- RUNX3 (RUNX family transcription factor 3)
- S100B (S100 calcium binding protein B)
- CEP295NL (CEP295 N-terminal like)
- ATP6V1B2 (ATPase H+ transporting V1 subunit B2)
- DNASE2B (deoxyribonuclease 2 beta)
- RAB32 (RAB32, member RAS oncogene family)
- RHOQ (ras homolog family member Q)
- ARSG (arylsulfatase G)
- GBA1 (glucosylceramidase beta 1)
- TP53TG3B (TP53 target 3B)
- LUZP4 (leucine zipper protein 4)
- SNCA (synuclein alpha)
- NSG1 (neuronal vesicle trafficking associated 1)
- TEKTIP1 (tektin bundle interacting protein 1)
- ATOX1 (antioxidant 1 copper chaperone)
- FAM209A (family with sequence similarity 209 member A)
- CALU (calumenin)
- MICAL1 (microtubule associated monooxygenase, calponin and LIM domain containing 1)
- SLAMF9 (SLAM family member 9)
